IGFBP5 (Homo sapiens): relations recorded in curated interaction databases

IGFBP5 interacts with ABHD4 (IntAct/BioGRID) [PMID 32296183]; ADAM12 (BioGRID/HPRD) [PMID 11095942]; AHNAK2 (IntAct/BioGRID) [PMID 32296183]; AMIGO1 (IntAct/BioGRID) [PMID 32296183]; ANKS6 (IntAct/BioGRID) [PMID 32296183]; APH1A (IntAct/BioGRID) [PMID 32296183]; AQP2 (IntAct/BioGRID) [PMID 32296183]; AQP6 (IntAct/BioGRID) [PMID 32296183]; AQP9 (IntAct/BioGRID) [PMID 32296183]; ASGR1 (IntAct/BioGRID) [PMID 32296183]; ATE1 (BioGRID) [PMID 33961781]; BAG6 (IntAct/BioGRID/HPRD) [PMID 16169070]; BSND (IntAct/BioGRID) [PMID 32296183]; CCDC12 (BioGRID) [PMID 33961781]; CD53 (IntAct/BioGRID) [PMID 32296183]; CERS4 (IntAct/BioGRID) [PMID 32296183]; CHODL (IntAct/BioGRID) [PMID 32296183]; CLDN2 (IntAct/BioGRID) [PMID 32296183]; CLDN20 (IntAct/BioGRID) [PMID 32296183]; CLDN6 (IntAct/BioGRID) [PMID 32296183]; CLDN7 (IntAct/BioGRID) [PMID 32296183]; CLDN9 (IntAct/BioGRID) [PMID 32296183]; CLEC17A (IntAct/BioGRID) [PMID 32296183]; CREB3 (IntAct/BioGRID) [PMID 25910212, 31515488]; CUL3 (BioGRID) [PMID 35563538].
IGFBP5 interacts with CXCR1 (IntAct/BioGRID) [PMID 32296183]; EIF1AX (BioGRID) [PMID 33961781]; ELOVL5 (IntAct/BioGRID) [PMID 32296183]; EPS8 (BioGRID) [PMID 33961781]; ERGIC3 (IntAct/BioGRID) [PMID 32296183]; ESR1 (IntAct/BioGRID) [PMID 31527615]; F2 (HPRD) [PMID 9528953]; FAM209A (IntAct/BioGRID) [PMID 32296183]; FAM20C (IntAct) [PMID 26091039]; FBXL16 (BioGRID) [PMID 33961781]; FCRL3 (IntAct/BioGRID) [PMID 32296183]; FHL1 (IntAct/BioGRID) [PMID 23414517]; FHL2 (BioGRID/HPRD) [PMID 11821401]; FN1 (HPRD) [PMID 14645245]; FNDC9 (IntAct/BioGRID) [PMID 32296183]; GJA5 (IntAct/BioGRID) [PMID 32296183]; GJA8 (IntAct/BioGRID) [PMID 32296183]; GJB3 (IntAct/BioGRID) [PMID 32296183]; GJB5 (IntAct/BioGRID) [PMID 32296183]; GNB2 (BioGRID) [PMID 33961781]; GOLM1 (IntAct/BioGRID) [PMID 32296183]; GPR151 (IntAct/BioGRID) [PMID 32296183]; GPR152 (IntAct/BioGRID) [PMID 32296183]; GPR37L1 (IntAct/BioGRID) [PMID 32296183]; GPR42 (IntAct/BioGRID) [PMID 32296183].
IGFBP5 interacts with GPRC5D (IntAct/BioGRID) [PMID 32296183]; GPX1 (BioGRID) [PMID 33961781]; GPX8 (IntAct/BioGRID) [PMID 32296183]; HRAS (BioGRID) [PMID 33961781]; HSD17B13 (IntAct/BioGRID) [PMID 32296183]; IGF1 (BIND/IntAct/DIP/BioGRID/HPRD) [PMID 9497324, 10407151, 11447105, 12810534, 15642270]; IGF2 (BIND/BioGRID/HPRD) [PMID 9497324, 10407151, 33961781]; IGFALS (BioGRID/HPRD) [PMID 9497324]; IGFBP2 (HPRD) [PMID 12810534]; IGFBP3 (HPRD) [PMID 12810534]; KCNK5 (IntAct/BioGRID) [PMID 32296183]; KIAA2013 (IntAct/BioGRID) [PMID 32296183]; KLHL8 (BioGRID) [PMID 33961781]; KPNB1 (HPRD) [PMID 10811646]; KRAS (BioGRID) [PMID 33961781]; LAPTM4B (IntAct/BioGRID) [PMID 32296183]; LAYN (IntAct/BioGRID) [PMID 32296183]; LDLRAD1 (IntAct/BioGRID) [PMID 32296183]; LHFPL1 (IntAct/BioGRID) [PMID 32296183]; LMNA (BioGRID) [PMID 24623722]; LTBP1 (BioGRID) [PMID 12962157]; MASP1 (IntAct) [PMID 16554018]; MFF (IntAct/BioGRID) [PMID 32296183]; MFSD5 (IntAct/BioGRID) [PMID 32296183]; MPL (BioGRID) [PMID 33961781].
IGFBP5 interacts with MRPS18B (IntAct/BioGRID) [PMID 32296183]; MS4A3 (IntAct/BioGRID) [PMID 32296183]; MS4A7 (IntAct/BioGRID) [PMID 32296183]; NBEA (BioGRID) [PMID 33961781]; NCAPH2 (IntAct/BioGRID) [PMID 32296183]; PCNA (IntAct) [PMID 26030842]; PDIA6 (IntAct/BioGRID) [PMID 30021884]; PDZK1IP1 (IntAct/BioGRID) [PMID 32296183]; PLCB3 (BioGRID) [PMID 33961781]; PNO1 (IntAct/HPRD) [PMID 16169070]; PPIB (BioGRID) [PMID 33961781]; PPP2CA (BioGRID) [PMID 33961781]; PPP2R1A (BioGRID) [PMID 33961781]; PPP2R1B (BioGRID) [PMID 33961781]; PPP2R2A (BioGRID) [PMID 33961781]; PPP2R2D (BioGRID) [PMID 33961781]; PROKR2 (IntAct/BioGRID) [PMID 32296183]; RASA4 (HPRD) [PMID 11264294]; RASSF1 (HPRD) [PMID 16007340]; RHCG (IntAct/BioGRID) [PMID 32296183]; RPP14 (BioGRID) [PMID 33961781]; RPP40 (BioGRID) [PMID 33961781]; SERPINE1 (BioGRID/HPRD) [PMID 9202242]; SLC10A6 (IntAct/BioGRID) [PMID 32296183]; SLC13A4 (IntAct/BioGRID) [PMID 32296183].
IGFBP5 interacts with SLC38A1 (IntAct/BioGRID) [PMID 32296183]; SLC41A2 (IntAct/BioGRID) [PMID 32296183]; SLC41A3 (IntAct/BioGRID) [PMID 32296183]; SPAG4 (IntAct/BioGRID) [PMID 32296183]; SPP1 (BioGRID/HPRD) [PMID 10698186]; SYNE4 (IntAct/BioGRID) [PMID 32296183]; TF (HPRD) [PMID 11297622]; THAP4 (IntAct/BioGRID) [PMID 32296183]; THBS1 (BIND/BioGRID/HPRD) [PMID 10698186, 15700281]; TLCD4 (IntAct/BioGRID) [PMID 32296183]; TMEM106A (IntAct/BioGRID) [PMID 32296183]; TMEM106C (IntAct/BioGRID) [PMID 32296183]; TMEM179B (IntAct/BioGRID) [PMID 32296183]; TMEM237 (IntAct/BioGRID) [PMID 32296183]; TMEM45A (IntAct/BioGRID) [PMID 32296183]; TMEM52B (IntAct/BioGRID) [PMID 32296183]; TMPRSS2 (IntAct/BioGRID) [PMID 32296183]; TMX2 (IntAct/BioGRID) [PMID 32296183]; TSPAN12 (IntAct/BioGRID) [PMID 32296183]; TSPO2 (IntAct/BioGRID) [PMID 32296183]; VTN (BioGRID/HPRD) [PMID 11751588, 12810534].